Compound: PD230147
Species: Homo sapiens
Database: Probes & Drugs

Targets (7):
- MAPT (microtubule associated protein tau): biochemical pActivity 5.2
- KMT2A (lysine methyltransferase 2A): biochemical pActivity 4.85
- ALDH1A1 (aldehyde dehydrogenase 1 family member A1): biochemical pActivity 4.4
- FFP: biochemical pActivity 4.25
- KDM4E (lysine demethylase 4E): biochemical pActivity 4.4
- SKA: biochemical pActivity 6.22
- MEN1 (menin 1): biochemical pActivity 4.85
